# Burkitt lymphoma

Organism: Mus musculus
Source: Alliance of Genome Resources disease annotations
Evidence codes: IEA electronic annotation; TAS traceable author statement

A mature B-cell neoplasm of B-cells found in the germinal center.

Associated genes (7):
- Btk (Bruton agammaglobulinemia tyrosine kinase): implicated via orthology, IEA based on BTK (Hsa)
- Bcl2l2 (BCL2-like 2): marker via orthology, IEA based on BCL2L2 (Hsa)
- Mir23b (microRNA 23b): marker via orthology, IEA based on MIR23B (Hsa)
- Cd40 (CD40 antigen): implicated via orthology, IEA based on CD40 (Hsa)
- Myc (Myc proto-oncogene, bHLH transcription factor): implicated, TAS (Myc<tm1Lbox>) PMID:15687498; TAS (Tg(IghMyc)22Bri) PMID:3906410; TAS (Tg(IghMyc)22Bri) PMID:22081075 | implicated via orthology, IEA based on MYC (Hsa)
- Cd79b (CD79B antigen): implicated via orthology, IEA based on CD79B (Hsa)
- Calr (calreticulin): implicated via orthology, IEA based on CALR (Hsa)

Identifier: DOID:8584
Synonyms: African lymphoma; BL; Burkitt's Leukemia; Burkitt's Lymphoma; Burkitt's Tumor; Burkitt's tumor or lymphoma
Parent terms: is a Epstein-Barr virus infectious disease; is a mature B-cell neoplasm
